# Keratoacanthoma

Organism: Homo sapiens
Source: Harmonizome dataset DISEASES Text-mining Gene-Disease Association Evidence Scores 2025
Set type: disease
Association: gene-disease associations from automated text-mining of biomedical literature
Measurement: association by text-mining

Genes (204):
BRAF, RAF1, MSH2, MSH6, MLH1, HRAS, NRAS, PMS2, TP53, ARAF, MAP2K1, IVL, TGFB1, CD274, CDKN2A, EGFR, TGFBR1, KRAS, KIT, CTLA4, KRT5, KRT10, PTEN, KRT15, PDGFRB,
PDCD1, PIK3CA, AKT1, TGFBR2, MAP3K8, KRT14, TNFRSF8, PTCH1, PARD3, CD8A, PIK3CG, IFNA2, PIK3CD, PIK3CB, MTOR, PMEL, REEP5, CD4, TGFB3, PMS1, KRT1, NF1, FLG, EPCAM, IFNA1,
FLG2, TGFB2, CCND1, CTNNB1, CDH1, MSH3, MUTYH, IL2, CDK4, NUCKS1, MITF, IFNA16, CD34, PCNA, IFNA7, IFNA21, IFNA8, IFNA10, IFNA14, IFNA6, IFNA5, IFNA13, KRT17, IFNA4, IFNA17,
S100A7, KRT16, GNAQ, ERBB2, GNA11, BCL2, CCDC17, EGF, SMAD2, SMAD4, ALK, NOTCH1, MAPK3, IGF1R, KRT20, SOS2, GLI1, CD1E, MLH3, IFNG, CD1A, MYC, CD1B, SMAD3, PXDNL,
PXDN, KDR, KRT7, TNF, SOS1, CD1C, STAT3, TERT, POFUT1, PTGS2, CD68, RET, AKT3, TGFBR3, SMO, SHH, MAP2K2, GZMB, FGFR3, MMP9, IL3RA, CYP27C1, GLI2, NOTCH2, TYR,
TCHH, FLT4, FLT3, MC1R, CD1D, DSG1, SOX10, ZMIZ1, FOXP3, CEACAM5, EIF2AK3, ABL1, SRC, IL6, KRT13, SCRIB, MET, ACVR1B, STK11, ATP2A2, DUSP6, GRB2, WFDC5, CTNNA1, WHR1,
PDCD1LG2, CASP3, CSF2, ARL9, XPA, MME, POLD1, TGFA, KSR1, ST3GAL1, FN1, TIAM1, SFN, DUSP5, PDGFRA, SMAD7, IL1A, LRIG1, DST, FOS, PTGER4, GAPDH, FGFR1, BCL2L11, POGLUT1,
TP63, LEF1, TMC8, PRF1, LYPD3, TLR7, SNAI1, NLRP1, ATM, TCF7L1, CRABP2, ACVR1C, TGM1, ERBB4, SOX9, HGF, KRT6A, KITLG, TMEM51, KIAA1549, JUN, BRCA2, DENND5A, NTHL1, CD44,
LGR5, PTPRC, TCHP, ERBB3
